GCIY
Homo sapiens, Enrichr library DepMap CRISPR GeneDependency CellLines 2023

Set type: genes whose CRISPR knockout reduces the fitness of a cancer cell line
Resource: https://depmap.org/

Genes (597):
MBTPS2, MRPL46, BAP1, TUBB4B, NDUFA5, ARMC10, NOA1, GLRX5, HAPSTR1, GLI4, MRPL12, NME2, COX5B, GTSE1, TPK1, HARS2, EMC4, SLC2A2, INS, CPAP, FUBP1, MRPL15, PRORP, RFWD3, COQ5,
ABHD17A, POLG, POLE3, UTP14A, RPUSD3, EMC1, DARS2, SLC4A7, AARS2, TRIM43, TMEM82, SSBP3, PDE12, SPCS1, PTMS, TMEM242, ARID4B, MED16, NDUFA10, DICER1, MRPS28, MRPS9, NUBPL, TTC14, POU2F1,
KAT2A, PHF12, TAX1BP3, NDUFAF3, RPRD2, LIG3, STRIP1, PPIH, TADA3, IGF2BP2, H3C1, MRPL30, MRPL16, MRPL19, MLX, HSPA14, EARS2, PXN, ASF1A, SPAG5, REXO2, LYRM2, POLG2, PPARGC1B, NGRN,
ACHE, MTERF3, TEFM, TRIM61, DNAJB6, SACK1D, CENPO, BARD1, ACSL3, GGN, PIGY, UQCR10, DHX35, VPS29, RANBP1, GOLGA8R, MTHFD1, CIT, HNRNPA1L2, MED7, TADA2B, ACACA, KMT2D, TADA1, CYB561D1,
IGF1R, IMPDH2, CIP2A, INTS14, OR8A1, WARS2, DIDO1, TAFAZZIN, AURKAIP1, DNAJB12, EIF5AL1, GAGE12H, ERAL1, ATP5PF, RNF14, CRYGD, PET100, CARM1, MRPL50, NDUFA9, ALAD, MICOS10, COASY, SFTA2, ZFAND5,
NDUFB4, COX10, TMEM11, CYC1, SOX10, NDUFA2, ASH2L, MIMS1, E2F3, HMBS, MRPL28, COX15, NKAPD1, C12orf56, PPCDC, MRPL2, TFAP4, LIAS, PRRC2C, MRPL51, PPCS, ASPM, MRPL3, DLGAP5, HSBP1,
MRPS18C, ALAS1, MRPL18, TAF4, MRPL52, EFR3A, CENPX, RNASEH2C, SEC14L5, COX11, MRPS30, SMARCA4, MAPRE1, PRKCI, SCO2, UBE2V1, CCDC144A, BRCA1, RHBDF1, TRIP13, NDUFAF7, FLII, DNLZ, TOR2A, MRPS7,
SLC25A51, GATB, HUS1, ATP2C1, UQCRB, H2BC3, PBRM1, TOMM6, DHX29, C1QBP, HSD17B10, MRPS25, FARS2, LAMTOR4, MED10, DPY30, MRPS33, COA5, EPOP, RBM10, ADSS2, JPH4, NDUFA6, NDUFS2, AIFM1,
MAEA, NR2F2, PRCC, ACSL4, KNTC1, HNRNPA2B1, TRIM46, FOXO3, ATXN10, NCKAP1, MRPL44, GTPBP10, NDUFA8, DROSHA, SUZ12, MED19, ESRRA, MIEF1, TMSB10, SETD2, SUCLG1, CAMLG, DLD, NAMPT, NSMCE4A,
NDUFAF4, MED24, NDUFB2, CHTF18, COX19, EXO1, NAA38, GET1, MRPL23, ORC3, GART, ACD, RSAD1, COA3, MNT, RAD51B, RFK, ADAT3, DNAJC2, PTK2, PRDM10, NDUFA13, PTTG1, MRPS27, PIK3R4,
YEATS2, MTRFR, RAB7A, PKN2, CNIH4, MED25, PDCL, FOXRED1, TMCO6, PRMT7, RNF40, LRRC37A3, UBE2H, CAND1, APRT, PPL, FASTKD5, NSMCE2, MIIP, ATP5MG, ARHGAP29, HIGD2A, MRPL9, SIVA1, ATP5PO,
ILK, FLVCR1, UAP1, ARHGAP11A, TRMT10C, MRPL47, ICE2, MRPS26, PARS2, CREG1, HAPLN2, COA6, TP53BP2, SSX5, H2AC8, MRPL58, MARCHF6, NDUFC1, NDUFB5, DDA1, GOLGA6B, UBA6, HAP1, BRD7, CHTF8,
ZW10, SDHA, SLIRP, MMGT1, SLC25A5, ZZZ3, ARF1, TRAF2, TIMMDC1, ACOX1, COQ2, TACC3, GPBP1L1, RRAGC, ATP5ME, EGFR, MRPL22, GFM2, MRM3, C1D, KCTD10, MRPL11, GMNN, PTBP1, KDSR,
CYB5B, SDHB, SREBF1, NDUFB8, DHX30, RPUSD4, SNRPA, COQ7, SAMD4B, MDC1, AHCYL1, SEPHS2, CAPRIN1, CCNE1, KMT2E, ISCA1, ACAD9, CCDC51, NARS2, MCMBP, WAC, TSLIG3B, UQCRQ, ATPAF2, IBA57,
MTG1, METTL17, STIP1, PDCD6IP, UBE2S, MRPS15, PDSS1, TMEM41B, EMC6, ANKRD11, SSBP1, ATP2B1, CNOT10, CEP55, BCS1L, SCNM1, PDS5A, TXN2, FAAP20, KLF5, ELF2, KRTAP17-1, RMND1, LRRC37A2, CAD,
CWC25, COIL, DSCC1, ATIC, EIF5B, TRUB2, COA7, THOC6, MUC20, BET1, NAA35, CTNNA1, IST1, PGM3, IMMT, CCDC12, NPB, NDUFA1, RPL41, CERS2, STARD7, RHNO1, DPM1, IPPK, GATC,
ITPK1, LEMD2, COX6B1, PRUNE1, ELOA, ARF6, FAAP100, RHPN1, GTPBP3, FAM131C, COX18, TRAF3, ZNF511, EXOC8, BLM, MARCHF9, LARS2, FANCM, SDHAF2, UXS1, KIF2C, COQ3, CXXC1, MRM2, GFM1,
MPRIP, PGAP6, SRRD, MBTD1, PET117, MRPL54, CDCA3, TADA2A, WAPL, PEX10, MGAT1, MRPL20, PRRC2A, KCNJ9, FBLIM1, UVRAG, ARID2, MATR3, MIPEP, NDUFV1, NDUFV2, TMX2, CD151, STAG2, LIMD2,
DHRS7B, TWNK, TAF3, PSTK, MRPL14, TIPARP, ZFP91, EEFSEC, PITRM1, CIAO2A, DHODH, CHKA, ATP23, MRPL40, MRPL48, UGP2, ADIPOR2, KMT2A, DLST, GADD45GIP1, SFR1, TMEM41A, CNOT7, CCDC93, NSUN4,
LPCAT3, EED, EHMT2, CARS2, NDUFB11, PALB2, SETD1B, NR2C2AP, TAF6L, FBXO11, QRSL1, DCTN1, HNF1B, ARPC2, MRPS18B, GCSH, PIGH, CENPP, PIGC, PMM2, NDUFS7, HEXIM1, UROS, CCDC142, PARD3,
TNFRSF8, MTFMT, POM121, TPRKB, MIX23, GGNBP2, WDR26, SNRNP48, ADAT2, MRE11, YWHAG, USP18, CLUH, ATP5MGL, TLN1, SMIM3, CNOT2, MTRF1L, NDUFS1, CUL2, FAM25A, PARD6B, GRSF1, STT3B, MTO1,
GLRX3, COX4I1, SHLD2, NUP35, RPIA, RARS2, UMPS, IRS2, PTCD1, MRPS17, NSMCE1, EIF4E1B, RTRAF, XRCC2, FH, SPMIP6, ATF7, RIF1, LCN10, TAF1D, RNASEH2A, NDUFB6, INTS13, NAA30, TFAP2A,
CALML6, COX14, MRPS35, TNPO1, NDUFS3, PNISR, COXFA4, FPGS, KPNA2, TFB1M, CDIN1, DPH6, MPV17L2, MEMO1, ECSIT, HEMK2, FAF2, NUP188, MTERF4, MSL1, PAXIP1, CD2BP2, MRPL17, PDSS2, SP1,
DDX19A, PFAS, ENSA, DDX28, MRPS31, FOXM1, RNF168, RMND5A, NBN, RDM1, DRG1, POLE4, DPY19L2, RPRD1B, PROB1, CDK13, FDX1, COX6C, RBFA, IDH3A, BRAP, MRPS6
